Organism: Homo sapiens
Source: Enrichr library BioPlex 2017
Set type: proteins that physically interact with the named protein or belong to its complex
Resource: http://bioplex.hms.harvard.edu/

Genes (11):
SMIM12, NANOS2, CARM1, GADD45B, EEF1A2, ACTA2, CHTF8, ACTBL2, RNF40, TLK2, RNF20

Gene set: IL1F6
